osteogenesis imperfecta type 14
Homo sapiens, Rat Genome Database disease ontology annotations

An osteogenesis imperfecta that has material basis in mutation in the TMEM38B gene on chromosome 9q31.

Identifier: DOID:0110343
Synonyms: OI14; OI, type XIV; osteogenesis imperfecta type XIV; TMEM38B-RELATED CONDITION
Parent terms: is a monogenic disease; is a osteogenesis imperfecta
Evidence codes: IAGP association of genotype and phenotype

Genes annotated directly (1):
- TMEM38B (transmembrane protein 38B): IAGP from ClinVar; IAGP from OMIM; IAGP from ClinVar PMID:17611541; 2 more
